Organism: Mus musculus
Source: Gene Ontology annotations
Aspect: biological process
Evidence codes: IBA biological aspect of ancestor; IEA electronic annotation; ISO sequence orthology; ISS sequence or structural similarity

Genes annotated directly (3):
- Agxt (alanine-glyoxylate aminotransferase): involved in, IBA; IEA; ISO
- Agxt2 (alanine-glyoxylate aminotransferase 2): involved in, IBA; IEA; ISO
- Hoga1 (4-hydroxy-2-oxoglutarate aldolase 1): involved in, ISS; IBA; IEA; ISO

GO term: glyoxylate catabolic process
The chemical reactions and pathways resulting in the breakdown of glyoxylate, the anion of glyoxylic acid, HOC-COOH.
Identifier: GO:0009436
Synonyms: glyoxylate breakdown; glyoxylate catabolism; glyoxylate degradation
Parent terms: is a aldehyde catabolic process; is a glyoxylate metabolic process; is a monocarboxylic acid catabolic process
